Organism: Mus musculus
Source: TargetScan Mouse
Method: predicted from conserved seed matches in 3' UTRs; 8mer sites are usually the strongest, then 7mer-m8 and 7mer-A1

Predicted targets whose best site is 3comp (1):
Ctdspl2

Predicted targets whose best site is 7mer-1a (152):
Ptpn21, Gsc, Pdcd6, Zfp644, Llgl2, Rap2b, Mtus1, Cux1, Frk, Glis2, Nek10, Arl8b, Caprin1, Mn1, Nacc1, Vmp1, Dlg5, Usp24, Stk39, Homer1, Arfgef3, Glcci1, Sema6d, Vkorc1l1, Sgcd,
Wwp1, Arid1a, Slc30a5, Cul5, Cobll1, Spred2, Plcl1, Abi3, Sec22b, Eps8l1, Faap24, Kctd16, Raph1, R3hdm2, Adgrl2, Kcna2, Mprip, Kcnt2, Kdm6a, Prkcz, Daam1, Cpd, Zxdc, Prtg, Mtf2,
Arid5b, Tm9sf3, Fndc3b, Fbxo30, Slc17a6, Mef2c, Eea1, Rictor, Aebp2, Kbtbd8, Zranb2, Nrarp, Rab1a, Rest, Nmt2, Nlgn3, Acbd3, Lemd3, Spty2d1, Dcun1d3, Mat2a, Celf1, Phip, Itch, Asb7,
Itpkb, Dkk3, Znrf3, Npas3, Sbno1, Rai2, Dlx1, Acot13, Mark2, Gm10797, Tmem64, Sorl1, Limch1, Satb1, Strn3, Slc11a2, Zer1, Emsy, Slc1a2, Mex3a, Hif1a, Ric3, Zfp704, Spry4, Carmil1,
Fnbp1l, Sema6b, Chst7, Vcf1, Luzp1, Plag1, Hoxd4, Tia1, Polr3d, Mab21l2, Tacc1, Vapa, Tpm2, Tenm3, Olfml3, Cecr2, Eif4g2, Dlg1, Uhmk1, Celsr1, Elavl2, Gtf2h1, Dock4, Zfand5, Adamtsl3,
Ndnf, Nlk, Pcgf5, Rnf44, Ncf2, Ccdc47, Socs6, Thbs1, Scn2a, Marchf1, Eif4a2, Zfp607a, Hipk2, Klf6, Add3, Cbx6, Cnr1, Casz1, Ebf1, Zhx3, Kif1b, Usp14, Irx4, Mtmr9, Usp8,
Mex3c, Tmem47

Predicted targets whose best site is 7mer-m8 (443):
Cbfb, Lgalsl, Mlec, Hrk, Synm, Arfip1, Tbcel, Syncrip, Cblb, Lin28b, Fam20b, Mfsd6, Limd2, Snx27, Spen, Mdfic, Smoc2, Sema3a, Rasgrp4, Slc8a1, Hnrnpd, Ficd, Exoc5, Esr1, Scarf1,
Sfmbt1, Htr1b, Rnf216, Mid1ip1, Tnrc6a, Gja1, Onecut1, Vps37a, Pcdh7, Ubap2l, Rnf208, Noct, Btbd7, Tsc1, Slmap, Kcns2, Ireb2, Dgke, Sri, Sowahb, Mbnl2, Atg16l1, Zbtb4, Phf13, Gda,
Wipf3, Atp11a, Ano3, Rtn1, Rnf38, Usp13, Eogt, Cse1l, Chst1, L3mbtl1, Bcl3, Wdfy3, Fosb, L3mbtl3, Mib1, Samtor, Fosl2, Pogz, Kalrn, Grm4, Chmp4b, Sgcb, Hoxa5, Zfp91, Ppp6r1,
Fibin, Zfp711, Hprt1, Col19a1, Neurod1, Klf7, Ucp3, Sox4, Elavl1, Nhs, Ptpn14, Ago3, Dbn1, Nbeal1, Mctp1, Fem1c, Shtn1, Skida1, Socs5, Smad4, Maml1, Psap, Mapk10, Tnrc6c, Clip1,
Thsd7a, Cpeb4, Lzic, Heg1, Usp32, Kif13b, Garre1, Kdm2a, Zfp62, Spart, Mcrip2, Tmem165, Zfp113, Ago1, Jarid2, Mbnl3, Psd, Osbpl6, Orai3, Hlf, Elk3, Npr3, Lnpep, Myt1l, Mybl1,
Lmln, Pik3cb, Cep170, Cyld, Mpzl3, Relch, Dnajc16, Dicer1, Zfp800, Spata2, Stk38, Mrtfb, Olfm1, Cntnap5a, Shank2, Ptp4a1, Slc6a5, Bptf, Pitpnm2, Tmem63b, Fbxo48, Kl, Nfia, Pura, Nhsl2,
Ttyh3, Ccdc126, Enpp5, Cdk19, Asxl2, Fbxo28, Tet3, Git2, Tln2, Zfand6, Csmd1, Mef2a, Jph3, Rnf145, Ugt8a, Epc2, Sh3d19, Rbbp8, Mapk1, Nptn, Pea15a, Mbd2, Ddhd2, Zfyve9, Kit,
Rcor3, Nckap5, Atf7ip, Ptk2b, Dyrk2, Mllt6, Parm1, Mbnl1, Grb10, Pgm2l1, Tspoap1, Smurf2, Ubxn2b, Cltc, Kcnq2, Mtcl1, Brwd1, Ddx6, 4930579G24Rik, Lbh, Ar, Rab23, Abcb7, Ubn2, Tfcp2l1,
Ptprg, Akap1, Tmem9b, Wbp2, Robo2, Rapgef4, Scube3, Appl1, Akap7, Smoc1, Vsig10, Pou3f2, Plcb1, Psd3, Gm15217, Ankrd12, Ankib1, Smad5, Pdik1l, Hoxa9, Efnb2, Cds1, Vstm2b, Rasgef1a, Jcad,
Ago2, Unc13a, Runx3, Spock1, Yy1, Bmpr2, Mmgt1, Sel1l3, Mier3, Tbx20, St8sia5, Itpripl2, Prune2, Vgll4, Lclat1, Jade1, Lsmem1, Furin, Cpeb3, Wnk1, Snph, Jakmip1, Actn1, Nbea, Hnrnpf,
Hadha, Sybu, Mecp2, Efna5, Nus1, Tbc1d12, Npepl1, Fgf10, Bsn, Acsl1, C1ql1, Fxr1, Eps15, Sptssa, Nek9, Zcchc3, Kpna4, Acsl4, Arap2, Zeb2, Dcp2, Pde7b, Ppp6r2, Tgfbr2, Rab5b,
Tbc1d8, Pxdn, Klf13, Zic5, Igf1, Ppfia2, Rufy3, Bmp2k, Arhgap12, Bcl2l11, Adamts18, Ccna2, Septin7, Inhbb, Cnot7, Nol4, Csnk2a1, Lonrf3, Ldaf1, Ube2d2a, Dnal1, Slitrk2, Ccn2, Rbm15, Etv1,
Wnt1, 1110002E22Rik, Zfp521, Dcbld2, Cast, Sox5, Ptchd4, 2510009E07Rik, Ark2c, Mon2, Lif, Smim12, Zbtb20, B230219D22Rik, Garem1, Csnk1g1, Fastk, Runx1t1, Plekhg5, Inhba, Slc9a2, Znrf1, Mdm4, Snip1, Nfib,
Etnk1, Gpcpd1, Map3k14, Rps6ka5, Lrig1, Jam2, Tmem151b, Fndc3a, Btf3l4, Cert1, Srgap3, Trappc10, Zfp217, Abca1, Ereg, Stam, Miga2, Dusp7, Tax1bp1, Cdk13, Pik3ca, Hecw2, Emx2, Fzd8, Asxl3,
Rbfox2, Ero1b, Trim67, Zfp609, Rapgefl1, Hs3st5, Arid4b, Zmat3, Id4, Cab39, Arhgap5, Kcnk10, Arhgap1, Sulf1, Txndc12, Dnajb9, Zfyve26, Nfic, Zfp804a, Barhl2, Cdc73, Sphk2, Map3k12, Adam12, Ube2d3,
Pou4f1, Tent2, Plaa, Fam43a, Zfpm2, Arhgef12, Macir, Camta1, Lrch1, Nova1, Acer2, Mb21d2, Wee1, Mef2d, Btaf1, Tent5b, Gmfb, Caprin2, Cluh, Phaf1, Dsel, Lsm11, Trp53inp1, Arhgap21, Apaf1,
Prdm15, Lrch2, Hdac4, Gpr137c, Usp33, Pex5l, Dennd1a, Nrbf2, Togaram1, Smarcd2, Memo1, Tom1l2, Spire1, Lrp12, Insyn2a, Rnf41, Vps37b, Rab14, Slc48a1, Tesk2, Plekhm3, Foxf2, Igsf10, Ythdf2, Blcap,
Erbb4, B4galt5, Stard4, Atp2b2, Rab34, Tcea1, Crebl2, Btg1, Ccnt2, Lrrtm2, Cbln2, Atg14, Nacc2, Mier1, Zfta, Cadm4, Mink1, Fut9

Predicted targets whose best site is 8mer (483):
2510039O18Rik, Abhd10, Abhd17c, Ablim1, Abr, Acadsb, Acbd5, Adcy1, Adcy7, Adcy9, Adipor1, Adipor2, Adnp, Adrb1, Adss2, Afdn, Aff1, Aftph, Agap1, Ankrd29, Ankrd50, Ano1, Anxa7, Arc, Arfgef1,
Arih2, Ark2n, Armc8, Arpp19, Arrdc3, Arrdc4, Asap2, Atf2, Atp10a, Atp2c1, Atrx, Atxn1, Atxn1l, Atxn7, B3galnt2, Bace1, Bambi, Bcas3, Bcl7a, Bend3, Bend4, Bhlhe23, Bmf, Bnc2, Braf,
Brwd3, C87436, Ca8, Cacna1c, Cacul1, Calm1, Camsap1, Cand1, Card10, Castor2, Cbx7, Cc2d1a, Ccdc142, Ccdc66, Ccdc88a, Ccm2, Ccnd1, Ccnd2, Ccnl1, Ccser2, Cdc42bpa, Cdc42bpb, Cep350, Cgn, Chd2,
Chic1, Chl1, Chmp1a, Chsy1, Clip4, Clock, Cnksr2, Cnot6, Cnot6l, Cntfr, Comtd1, Coq10b, Cracd, Crebrf, Cryz, Cs, Csf2rb, Csf2rb2, Cyb561d1, D630044L22Rik, Dag1, Dcun1d2, Ddx3x, Ddx3y, Dennd6a,
Desi2, Dgcr8, Dgkk, Dhx40, Dipk1a, Dlc1, Dlx3, Dmxl2, Dnaaf9, Dnai1, Dnaja2, Dnajb1, Dnajb14, Dock10, Dock3, Dpysl5, Dtna, Dtnb, E2f8, Ebf2, Edaradd, Eeig1, Eif3e, Ell2, Elmod2,
Elovl5, Enc1, Entpd7, Epgn, Ephb3, Epn2, Etl4, Evi5l, F3, Fam114a1, Fam124a, Fam162a, Fam168a, Fat3, Fbxo3, Fbxo32, Fbxo36, Fbxo8, Fezf2, Fhip1a, Fignl2, Fkbp15, Fkbp1b, Flnc, Fmr1,
Foxp1, Foxp2, Foxred2, Fras1, G3bp2, Gabra4, Gatad2b, Get3, Gigyf1, Gm9979, Gnaq, Gpr137b, Gramd1b, Grin2a, Grk6, Grsf1, Gskip, Gtf2a1, Gucd1, Gulp1, Hdlbp, Henmt1, Hgf, Hhip, Hic1,
Hip1, Hipk1, Hipk3, Hnrnpu, Hnrnpul1, Hnrnpul2, Hoxb4, Hpd, Hs2st1, Hspa4l, Id2, Igf2r, Igfbp3, Igsf3, Ikzf1, Il1rapl1, Impdh1, Ing5, Ino80, Itga6, Itgb8, Itsn1, Ivns1abp, Jazf1, Kazn,
Kcna4, Kcnb2, Kcnc4, Kcne4, Kcnf1, Kcnh5, Kcnj2, Kcnk2, Kdm1b, Khdc4, Kif3a, Klf10, Klhl11, Klhl17, Klhl20, Klhl28, Klhl42, Kpna3, Kpna6, Ldoc1, Lin9, Lonrf1, Lpin2, Lpp, Lrp11,
Lrp2, Lrrc40, Lrrk1, Lrtm1, Lsm12, Macc1, Macf1, Magi2, Map3k1, Map3k2, Map6d1, Mapk14, Mapk6, Mapk8, Mapre2, Marchf2, Mastl, Mbd6, Mecom, Med12l, Med13, Med13l, Med26, Mical3, Mob1b,
Mob3b, Morc4, Mosmo, Mphosph9, Mpped2, Mrpl17, Mtcl2, Mtmr10, Mxd4, Mybpc1, Mycl, Mycn, Mycs, Mylip, Napb, Nav3, Nbeal2, Ncald, Ndfip2, Nek8, Npas2, Nr3c2, Nrbp1, Nrk, Ntrk3,
Nufip2, Ormdl1, Otud1, Otud7b, Pak6, Palb2, Patl1, Pcdh1, Pcdha10, Pcnx2, Pdcd10, Pde5a, Pdpr, Phf12, Phf20, Phlda3, Phtf2, Pik3r3, Pitx1, Pknox1, Pla2g10, Plppr1, Plxna4, Plxnc1, Pmepa1,
Pnrc1, Poglut1, Pon2, Ppara, Ppp1r12a, Ppp2r5e, Pptc7, Prc1, Prickle2, Prkaa1, Prkar2a, Prpf18, Prr5l, Prrt3, Pten, Ptprd, Purg, Rab18, Rab21, Rab2b, Rab33b, Rab8b, Rad18, Rad51d, Raf1,
Ralgps1, Rap1a, Rap1b, Rap2c, Rapgef2, Rapgef6, Rasgrp1, Rbm46, Rbms1, Rbms3, Rc3h2, Reep3, Rfx1, Rfx4, Rgl1, Rgs17, Rhebl1, Rhob, Rimkla, Rimoc1, Rin2, Rnf11, Rnf111, Rnf152, Rnf167,
Rnf19a, Rora, Rsbn1l, S1pr1, Sack1d, Sack1g, Sbf2, Scn1b, Sdc1, Sdr16c6, Sec11a, Sec63, Sema4c, Septin6, Sesn3, Sf3a1, Sgip1, Sgk1, Sgtb, Sh3rf3, Shank1, Sipa1l1, Siva1, Skil, Slc22a23,
Slc24a3, Slc24a4, Slc25a20, Slc26a7, Slc30a7, Slc31a2, Slc35f1, Slc4a7, Slc52a2, Slc6a8, Slc9a1, Slc9a6, Smarca2, Smurf1, Snx17, Snx18, Snx25, Snx29, Socs1, Socs3, Sox12, Sox6, Spryd3, Sptlc2, Srsf6,
St3gal5, St8sia4, Stam2, Stc2, Stk35, Stox2, Suz12, Sv2a, Syn1, Synpo2, Syt1, Syt11, Syt6, Tab3, Tada2b, Taf4, Taok1, Tbk1, Tcim, Tent5a, Tent5c, Tgif1, Tgm3, Tgoln1, Timp2,
Tlcd1, Tlr12, Tm6sf1, Tmbim6, Tmeff2, Tmem139, Tmem65, Tnfaip3, Tnfrsf12a, Tnip1, Tnks, Tnpo2, Tnrc6b, Tor1b, Trak2, Trim33, Tshz3, Tspan2, Tspyl4, Ttc32, Ttc9, Tub, Ube2a, Ubl3, Ubl4a,
Unc93b1, Vamp3, Vangl1, Vapb, Vcpip1, Vps4b, Vti1a, Wbp1l, Wdr1, Wdr26, Wdr44, Wdr45b, Wnk3, Wnt3, Yipf6, Zbtb10, Zbtb18, Zbtb46, Zbtb7b, Zc2hc1a, Zc3h12b, Zdhhc18, Zdhhc7, Zfp281, Zfp367,
Zfp516, Zfp518a, Zfp654, Zfp661, Zfp827, Zfp831, Zic4, Zmynd11

microRNA family: miR-19-3p
